# polysaccharide biosynthetic process

Organism: Homo sapiens
Source: Harmonizome dataset GO Biological Process Annotations 2023
Set type: biological process
Association: gene-biological process associations from curated gene annotations
Measurement: association by literature curation

The chemical reactions and pathways resulting in the formation of a polysaccharide, a polymer of many (typically more than 10) monosaccharide residues linked glycosidically. (Gene Ontology, GO_0000271)

Genes (13):
- CSGALNACT1 (chondroitin sulfate N-acetylgalactosaminyltransferase 1)
- CSGALNACT2 (chondroitin sulfate N-acetylgalactosaminyltransferase 2)
- EXT1 (exostosin glycosyltransferase 1)
- EXT2 (exostosin glycosyltransferase 2)
- FUT9 (fucosyltransferase 9)
- HAS1 (hyaluronan synthase 1)
- HAS2 (hyaluronan synthase 2)
- HAS3 (hyaluronan synthase 3)
- HS2ST1 (heparan sulfate 2-O-sulfotransferase 1)
- NDST1 (N-deacetylase and N-sulfotransferase 1)
- NDST2 (N-deacetylase and N-sulfotransferase 2)
- NDST3 (N-deacetylase and N-sulfotransferase 3)
- NDST4 (N-deacetylase and N-sulfotransferase 4)

Link: http://amigo.geneontology.org/amigo/term/GO_0000271
